# EOMES (eomesodermin) (part 2 of 2)

Organism: Homo sapiens
Source: GTRD 20.06
Method: at least one ChIP-seq meta-cluster of the factor in the promoter, -1000 to +100 bp from the transcription start site

Bound genes, continued:
AL160291.1 ZNF3 HEXIM2 MIR2278 MIR5580 SEC22C CEP112 NSG1 TMEM106B TMEM67 ADCY6-DT PSMB5 LINC02609 SLC12A8 TMEM38B ELF1 GS1-204I12.4 ZNF653 PLEKHJ1 VMP1 MRPS7 HDAC9 DMD AC009951.5 KCTD8
CCDC50 SPRED2 PRDM10-DT TOMM22 HAX1 PABPN1 MRPS14 ENSG00000254014 ARL14 PAX6 IPPK AC012409.1 ENSG00000283627 ENSG00000280603 SEPTIN7-DT ZNF444 PIP5K1B B4GALT3 AL158835.2 SHQ1 XYLT1 ENSG00000169075 FLCN ENSG00000250437 ENSG00000237923
ENSG00000182921 GTPBP2 MEMO1 ENSG00000256007 IL23R ENSG00000259280 KBTBD2 TOR1AIP1 BMP5 FBXO11 DNAJC2 ENSG00000254974 MIR17HG ARHGAP15 COL9A3 TNFAIP1 FAM149DP MIR4491 ENSG00000272273 ZNF827 CEP85L CHD7 PRKG1-AS1 AC006033.2 GNL3L
ABCF1 MT-TI AL354821.1 RPS14 KCNK1 UBE2F-SCLY CEP55 MITF AP2B1 LINC02303 TRAK1 RTEL1-TNFRSF6B AL162511.1 ENSG00000233509 ATPAF2 AC242988.1 CARF ZIC2 ENSG00000272677 TLE5 LOC388282 ENSG00000230067 UTP11 FMC1-LUC7L2 PCNX3
SMARCAL1 UBOX5 CTF1 TMEM245 CILP2 ENSG00000267188 LDLR ENSG00000204422 CAST TANGO6 ENSG00000279576 SNHG8 CTNNB1 C1QTNF6 HMGN1P32 WARS2-AS1 GARNL3 FUT8 FAM13C ALKBH3 C12orf75 DFFB NEBL ENSG00000151327 PBX1
LINC01925 AAMP AC002128.2 CLASP1 ANXA6 STRN3 MARCHF6-DT ENSG00000224786 PLAGL1 LOC105371956 USP49 AFF3 FIRRE LINC00173 CLK2 CTXN2 MIR1207 FBXO9 ENSG00000231920 SRSF12 HPAT5 DYNC1I2 AL360268.2 USPL1 ENSG00000228274
CHCHD6 NRXN2 ANKRD1 AC097641.2 H4C1 FBXO48 LOC112268411 ENSG00000263311 AL596247.1 SMYD5 ENSG00000248222 RN7SKP134 LINC01224 GSE1 RBL1 SEMA3A CDKL5 PSMG1 DSCAML1 SOWAHB OR5H5P PLEKHA7 BRD7 HELZ GLRX
LOC102546299 TOR2A SOX2-OT ANKRD7 COX4I1 NEFM MYOM1 PNP LINC00662 TCHP LINC01933 TLE1 CBR4 WWC3 ATP2B1 IMPA2 DLGAP4 ENSG00000189295 LINC01547 ZZEF1 ROCK1 GAP43 PRKAR1A RPL21P130 LARS1
G3BP2 NANOG GYPB AP001107.5 BMP7 LINC01028 RAD50 NCAM1 ENSG00000279205 ICAM4 KIAA1217 SCN2A ENSG00000227257 KIRREL3 PRDM8-AS1 AC004080.2 AL035425.2 CKS1B TUBG2 AP001007.3 MEIS2 MTOR ASTN2 AL354861.3 UQCRH
SFRP5 TRMT1L AFP TBC1D8 STAM-DT PGAP4 LEF1-AS1 CAPN2 APOL3 RNA5SP468 TBX3 ENSG00000214298 CLTRN TRIP10 RPL39L DDX11-AS1 TTC9 NCOA3 LINC02404 SERPINA13P LOC105371773 SEPTIN7 DNAH7 TIAM1 FOSL2
RPL38 UBE2V1P4 LOC101928782 TMEM33 NAV2 CLHC1 APPL2 VWA8 ULK2 LINC01210 AC138811.1 GTF2IRD1 SMCHD1 AP000879.2 LINC02487 ELMOD3 SEPTIN10 ARIH1 ENSG00000279602 MED11 GGA1 KMT2E MMP26 ZNF581 AC004702.1
TMEM126B RAB1B MAGI1 RNF7 DCAF1 JADE3 TUBBP6 HIBADH ENSG00000164393 MDC1 PPA2 LOC283299 SH2D4B FZD2 ZNF337 EIF2B5 RPS29 CCNE2 LINC02777 EEF1A1P25 MBD5 TTF1 VARS2 RN7SL176P SMAD2
PPP2R1A NUP214 NOLC1 RFTN1 WHR1 VILL AC087190.1 KAT7 RPN2 ZKSCAN5 MAN2C1 FAM222A HSP90B1 ENSG00000272297 TWSG1 AC015660.2 TNFRSF25 TTC9C YTHDC1 SEMA3F AL662791.1 ENSG00000279199 ENSG00000227097 ENSG00000244036 ATXN2L
PIKFYVE LINC02783 VTA1 NPM2 EIF3F KIAA0319 DUSP29 NPHP3 PER2 THADA ZNF566 ENSG00000227487 POLE3 MIOS IRF4 EDEM3 LINC01852 EIF4EBP3 GCNT3 ELP3 EGLN3 IRS1 RGMA UBE2F TTC41P
PPIB AC010468.2 ENSG00000255830 COTL1 CRIPTO ESS2 KDSR LINC01716 GREB1 PLEKHG2 SHROOM3 NDUFB4P2 DHX33 EYS SMARCAD1 SYNGR3 ABT1 SOX10 ENSG00000245322 SOCS2 PHF12 LOC124905951 CEP162 SYPL1P1 MIR4645
ENSG00000230046 TOM1L1 PTGES3 KIFBP SYT2 ZNF292 PAX2 ENSG00000283263 NFKBIB NIPAL1 CHSY1 HARS1 RNU5D-1 AC008641.1 SERBP1 TRAK2 PPM1K CDC27 AC034238.3 HELQ OTULIN AC020719.1 HIBCH C15orf61 ZNF562
STMP1 ENSG00000280122 LOC105379340 AC087392.5 LIN54 CNIH3 FGFR2 IFRD2 BDH1 CEP350 AC092941.2 LINC02026 COMMD1 STMN1 ZNF232 DOCK8 ZUP1 GCLM ENSG00000235813 LGR4 RAD51AP2 VPS51 SNORD28 RAB33B NT5DC1
CTNNA1 SLIT3 ACTMAP ENSG00000279264 AL031775.1 ZNF436-AS1 ENSG00000243440 GMPR ENSG00000258384 DIAPH1 GNAI1 SLC3A2 MTCO3P2 CREB3L2-AS1 ENSG00000281566 IL19 PGS1 APOA2 ENSG00000188850 AC099786.1 CSNK1A1 SNORD27 PCDHAC2 IL18R1 LOC105274304
PSME4 ENSG00000259084 IFT20 AP001893.3 JRKL RHEB WASF2 MCF2L2 ECD MACROH2A1 IQCE CAPRIN1 MECR RDH14 NRP1 ENSG00000258457 NRDE2 RIMS1 KANSL1L ZNF271P ENSG00000257179 ENSG00000279160 PSMC2 GJD4 AC009271.1
AL606537.1 ATAD2 LINC00665 PIGF CDRT4 H3-3B CCL2 MIR3659 SLC46A3 C2CD2L C12orf42 ENSG00000235308 ACCS MIR6769B MYO18A CDH9 CNTNAP5 PPP6C DOHH CNTLN KLK10 MAS1 KLF15 DCUN1D4 EMC1
AP4M1 MIR4727 MYL4 ENSG00000235586 HROB ZNF221 FOXA3 AC127002.2 RWDD3 RYR3 PDSS2 TSLIG1 AUTS2 OPRK1 ENSG00000218617 LINC02980 BCO1 USP32 NUP88 KANK2 SV2B ENSG00000272162 SLC9A8 ENSG00000224727 FIGNL1
SNORD2 NUTM1 ENSG00000184220 TFAP2A MARK2 NIPA1 SEPHS1 AC023790.2 CALR3 LINC00910 ENSG00000243538 UNC80 DCAF11 EVI5 NDEL1 KLK11 ANKRD6 KCNJ8 ENSG00000232518 ETV4 FYB2 PPIA NXF1 PDZK1 AC008592.2
ADORA1 ZNF140 MIR378H BCLAF1 CLDN18 H3C4 THTPA YES1 INIP S100Z NIPAL3 ENSG00000258417 SSU72 RBMS3 HBP1 CRHR2 SELENOP HNMT KLF7 RGS9 CDHR3 LINC00293 IL5 SMIM2-AS1 SEMA5B
VOPP1 UBR2 RNU6-107P ISY1 RN7SKP247 BICRAL PPP1CB LINC01139 TM2D3 SEMA3E GID4 LMO7 ODF4 SPATA46 BNIP1 ZNF219 RAD51AP1 CLDND1 ARHGEF10L PGPEP1 FRYL MIRLET7IHG GHR PDGFRB UBL3
AC003975.1 UBTD2 CSTF3 ZNF589 NUDCD1 ENSG00000280347 LINC00656 CFAP99 ADAR DHTKD1 TRIB1 GPT2 XKR4-AS1 EIF4G2 HDGF MIR122HG FAM120AOS MTCO1P11 RHOC CLSTN2-AS1 LOC124902108 SMCR8 LINC01101 CSMD2-AS1 SPART-AS1
HIF1A CALCRL GATB LNCHR1 C7orf33 BRWD3 HNRNPK ENSG00000255390 LINC02739 SLC25A16 LINC02247 LMX1A LRRC4C RNF139 DELEC1 RGSL1 AC092944.1 BSCL2 ELL CDCA3 BAIAP2 SF3B5 MRPL57 SNORA13 CCDC32
PTPRO DUT PRIM1 ENSG00000261882 GATA4 TTC21B TESC PTDSS1 ATP13A3 ENSG00000272192 SEL1L TBCK FGF17 CCDC169-SOHLH2 ZNF189 GGH SLC39A14 PHYHIP ADAMTS9 GPR183 NUMBL ATP6AP2 RNU2-37P CCDC107 PPM1K-DT
RPPH1 MIR4729 RBM25 AF111167.1 ENSG00000242488 STX18 NRIP1 IGF2BP3 LOC107984010 LOC105378482 TDH-AS1 NPAT ABCF3 FRMD3 GFI1B ETNK1 LSM6 LRRC2-AS1 NBPF12 ENSG00000267002 MIR4705 EMP1 ABCF2 POLRMT AC073476.4
NLGN1 NDUFS4 HOXA2 SNORD12B SREBF2 PHACTR4 ADAM19 ID1 PRTFDC1 AC004160.1 ALOX15P2 ATP1B3 ENSG00000246250 STX17 CSPG4BP LOC107985792 KIFC1 PARM1-AS1 MIR570 ABCD4 EHMT1 FOXA2 LOC102723413 NEDD4L RPA3
SLC2A8 ZEB1 C5AR1 LINC03062 ARHGEF26 FEZ2 RAI1 GATC EPB41L2 LOC124900209 NR2E1 ENSG00000233108 SOWAHC AC005920.1 BPTF ENSG00000262801 DPY19L1 NDUFAF5 TMEM59 AKAP13 SYT7 SORBS2 ITSN1 INVS RAD51
ABR NLRC5 ADAMTSL1 CSTF3-DT POLB ZSCAN22 PPIF ENSG00000259319 ACOX2 OSBPL8 IGDCC3 TM4SF18 TSSC4 AACS AC010729.2 WFDC2 ARHGEF16 CTDSP2 ERICH2 ENSG00000267477 ZNF821 GMEB1 EYA3 AC023137.1 OBI1-AS1
TRAM2-AS1 ENSG00000228161 UBR5 LOC124900497 PRKN EIF2AK1 WLS VSTM5 ENSG00000256969 AL592431.1 KLRG1 SREK1 SLC33A1 DLG2 ENSG00000231441 THUMPD3-AS1 SNORD25 RDH13 STK32A AP000894.4 GLIS2 CAPN14 RPL17 DNAJC16 AP001107.3
RHBDD1 SET CDH10 EXOSC3 TMEM14B-DT TMC5-AS1 GPBP1 FAM167A VSIG1 CHST11 RNU12 ENSG00000188365 ESCO1 H3C8 RN7SKP9 GON7 ENSG00000236963 DNAJC25-GNG10 CIMIP6 ROR2 KPNB1 TBX4 NLN RNU6-1031P MEG3
ENSG00000271853 ENSG00000213601 TMEM135 HSD17B12 MOB1AP1 PTPN9 RPLP2P4 LOC105369306 SMIM13 ENSG00000230710 GM2A LIN28B XRCC6P3 SPECC1L LOC124900306 AP001267.2 RPL7P30 TRMT1 ENSG00000228293 HTR5A ERP44 SEL1L2 CYP2C8 PRPF31 MIGA1
ADCYAP1 ST18 ANKRD46 SIRLNT RNU6-1327P GSK3A ENSG00000255104 DCTD CNP KCNQ1OT1 AC007881.3 AC087439.2 ENSG00000238042 SLC25A45 EMCN DBT PBX1-AS1 HERC4 TTI2 KYAT1 ODF2L NOC3L CYP27B1 CFAP20 SHISA5
AC093620.1 ENSG00000233236 MT-TP KIFC3 NRM IFI16 ACYP2 ACTN1-DT CYP11A1 SLC6A12 CEP104 ZSCAN12 CALM1 PSMF1 ENSG00000238178 AP000757.2 PPP1R12A PSMD1 RRBP1 AC130710.1 ANKDD1B CEP57 RPTOR NR0B2 SLC25A37
EIF4A2 CRADD ZFYVE19 ENSG00000226803 MIR194-1 IGF2R ENSG00000254979 FAM185A ZCCHC8 ENSG00000259380 RNU6-92P BLTP3B-DT MIR4463 PBX3 TMEM14B GATA6 CROCCP2 ENSG00000227615 HTRA2 GAL3ST4 ATP23 LDB1 LINC03011 COBLL1 ENSG00000271343
ARPP21 RPL4 SSBP3 TCF7L2 ETS2 ITPRID1 ENSG00000257155 AC004448.1 DYNLT2 LTAP1 MIR9-1HG LOC127814295 ZNF358 SCP2 INHA FOXP1 TACC1 AP003174.2 NT5C3A LINC01603 AC010761.6 ENSG00000188280 CSGALNACT1-AS1 LINC02803 IER2
HNRNPH1 HMBOX1 LINC00838 KDM2A CENPF AC087430.1 SLC25A23 ARID2 EAF2 ENSG00000264488 SLC4A1AP ABI1 ENSG00000254762 ATG101 ZBED5 EIF4G3 ZNRF1 TFCP2 ENSG00000262633 EXTL3 ZNF227 GALNT11 UIMC1 NHSL3 SMOX
ENSG00000279939 GLI2 GPC2 ANXA2R-AS1 DLGAP3 GJC1 SMYD3 AC011840.3 SKIC2 ENSG00000270993 PTBP2 PSMC4 AMN1-AS1 ENSG00000255396 CBX3 IL4I1 TMTC2 LRRC7 MTND1P26 STAMBP ACKR3 HNRNPA2B1 NEDD1 CDK19 ENSG00000237945
NRP2 PGAP3 ENSG00000241754 MYRFL FOXP4 CDKL1 ENSG00000223586 PTCH1 KCP COPS7A FAM20B CTNND1 AMOTL2 ZNF37A RANBP10 HEATR1 MT-ND4 FGFBP3 ARFGEF2 USP2 PSD3 ATOSA NUTF2 NFKBIA RMI1
RNF168 POU2F1 PEX13 ISL1 RCCD1 PPP1R11 FAM107B ATF7 AC022509.4 STAG3 CKB TMTC3 ENSG00000228215 DANT2 OSBPL1A WEE1 MAPKAPK3 MIR5188 TMEM164 AC112693.3 PTGR1 TRAPPC12 GTF2A2 TTC23 PCGF1
ENSG00000230832 ENSG00000255666 CDIN1 SMAP2 ATG13 HEXIM1 NUAK1 DNAJC27 A2MP1 AOX2P PREX2 ADAT1 DBN1 RABGAP1 ENSG00000250068 IL33R CTNND2 STT3A STAU2 EEF2K CYP2R1 RHBDD2 ATF7-NPFF RN7SL828P MRPS18C
KIF26B SIPA1L3 LOC112267969 HIVEP3 DNAH9 SYMPK AC091271.1 RPAIN NUS1 ENSG00000259943 SP7 WRAP53 SUCLA2 ENSG00000276398 MTND4LP3 TMED3 AL049539.1 TET1 AL031773.1 SETDB1 COG3 IGF1R ENSG00000236172 KAT2B USP54
F11R ORMDL3 ENSG00000250619 XPO6 WWOX AC092813.1 ENSG00000279666 MIR4425 NCAM1-AS2 CHST6 TMEM208 TRAJ26 U2AF2 RPS3 CYREN C12orf43 EDNRB LINC02889 AC009118.2 RPL12P7 ENSG00000206828 CLPB MAP2K6 ENSG00000266283 ENSG00000228262
TCF7L1 REST AC125603.3 BLTP1 SLC35A5 LCOR EOLA1-DT AC026691.1 NEK2 LIMA1 FOLR1 PTGES3P5 CCDC6 AC018814.1 GNG3 PCNX2 SARNP LOC105377543 AL157400.5 LINC02596 ARHGEF28 FGF8 PTP4A2 ENSG00000144455 CCNL1
CCDC82 MTCO3P5 DPP4 ENSG00000244479 PPP6R1 LHX8 KDM6A RAB2B STPG1 P4HB LOC107984948 BAG6 SMARCD2 MIR3124 LINC02730 ID2 SPECC1L-ADORA2A SP4 ZNF775 HAS3 SRSF9 AC009654.1 HABP2 ZNF229 TSC1
WDR91 ENSG00000231770 EMC7 ICA1 LRRCC1 AC245014.3 USP39 DFFA MMP15 ALG10 PIK3CB DDX47 MYRF ENSG00000267561 HHIP MPPE1 ZNF81 RNF220 WDR87 ENSG00000255552 ENSG00000278952 PALLD BTRC FLJ46284 SNORD12C
USF3 CBX1 SMARCE1 EP400P1 ENSG00000280426 HDAC5 ENSG00000227934 HMGN1P19 ENSG00000251569 SMG7-AS1 AP3B1 CLUL1 ZNF37BP ENSG00000262587 SMG5 CD244 CNKSR3 ENSG00000235420 RMP24 AC015961.1 DCAKD DOC2A AC025370.1 PITX2 ERCC5
AIFM1 IRF2BP1 UBAP2L RASGRP3 ENSG00000226965 LINC00276 H3C9P ENSG00000260806 ADCY6 LOC101927377 ENSG00000279692 USP48 MCF2L TMEM260 AC008264.2 PIGC UPF2 NUAK2 MTFR1L SFR1 PBX2 GPR55 PRR3 U2SURP ENSG00000257426
FBXL19-AS1 PSMG2 RBSN RBPMS TBC1D9 AC211433.2 LINC02024 ZNF582-DT TRAC DNMBP CLCN3 KRR1 POLR3K SEL1L3 CERKL E2F6 CSRNP2 GSC PPRC1 SNX5 AATF MSRA YAE1 IRF2 SLC25A32
TRPM7 ENSG00000270709 TTLL13 DYRK4 ENSG00000233529 OLMALINC APH1A REL RSBN1L ZNF114 BRD10 LINC01878 AC104393.1 ERBB4 MS4A3 GRK6 ENSG00000262099 ZNF684 FGA TMEM167B-DT AC024909.1 PNKD SPRYD7 ACTG1 TRIM67
CILP RTEL1 BRAF ZNF668 TPCN1 LMAN2 NMT1 ENSG00000223797 SMIM14-DT RBM5 AP005436.3 ACSF3 STAM CDK12 GPALPP1 TLR1 RBM48 AC105105.1 FAM76B VAPA KCNRG EIF2S1 LOC124900439 LINC00261 CCNG2
C1orf159 TP53 HUS1 ENSG00000251445 ZNF341-AS1 LOC124900322 ENSG00000224815 ENSG00000271269 AL512283.1 SMAD3 POLR1H ENSG00000258655 ANO1 AL583810.2 NALT1 HADHA ACLY PSME2P3 ZBTB8B RO60 TOMM6 WWTR1 SGCZ GIRGL GHET1
AL392023.1 NAPEPLD SYNRG RPS26 LOC124902045 NXPE3 ENSG00000259348 AP003119.1 SOX9-AS1 GOLGA1 MTCO1P15 ENSG00000266933 CHIAP2 ENSG00000270842 ENSG00000259115 DPYD MIR320A CYB5R4 RPL35AP SNX19 SUOX LINC01280 DGKD GZMK ENSG00000227177
PEX10 CFLAR-AS1 ORC4 PBRM1 ENSG00000228437 RPL7 VPS53 FAM222B AC022447.6 ENSG00000260927 MAD2L1BP RNU6-1137P NCBP3 GABARAP SHE ENSG00000235785 TTK COL13A1 SCN1A CCDC162P ENSG00000278773 DENND2B NMRAL1 ENSG00000257894 RNU6-826P
ENSG00000279764 CECR3 SNORD26 MYCBP2 PIK3C2B YAP1 AC005392.1 AMFR VWF CISTR NUP155 AC113331.1 MLF1-DT MIA3 LOC105370061 GNB2 TRIP12 XKR5 TRAF7 FILIP1 HNRNPD SEPTIN12 PLXDC1 ENSG00000231648 ZNF646
ENSG00000270781 SLC25A36 AC092958.2 VPS37A RRM2 SEMA6A ZDHHC13 USP2-AS1 FDFT1 RETSAT ZIC1 ENSG00000259132 LINC01700 ERAP2 AC243965.2 ZMIZ1-AS1 PRCC MACIR SEC63P1 VCL SH3PXD2B NR1H3 RPL7AP57 PLK3 NDRG4
ZNF892 ACE2 ENSG00000234117 RTBDN-AS1 AP4S1 RPL37 ENSG00000186448 DIP2B NDUFA7 RITA1 LAMTOR2 MOCS2 SUGT1 SNRPN MED12 AC005972.3 SLCO1A2 HMGB4 CLCNKB DUTP3 ENSG00000176124 UBASH3B LINC02309 TAF12 ARID5B
ENSG00000213707 ENSG00000279733 USP3 PKM AC078880.1 SIGLECL1 TBPL1 ENSG00000236094 AC004233.3 ZNF547 SBNO1-AS1 AC092295.1 ENSG00000237139 CRACR2A AL118558.3 CRYGEP BUD23 ASB7 CD9 KDM5A PODXL GAB1 TBC1D19 RMRP BTK
TNS2 MNMIP1 AC009139.1 MARCHF8 ENSG00000264189 ENSG00000206120 PLPPR1 MTCO1P39 AOPEP TM9SF4 LINC02947 MICOS13 BUB1B LOC107986163 AL731577.1 ENSG00000273004 ENSG00000249519 CHRAC1 RBM47 GTF3C2-AS2 LARP4 STAP2 FLJ20712 ENSG00000253477 LOC124903372
ATP8B4 CCBE1 PHF3 ALG8 MAP1B SLC38A1 PGM2L1 MRPL1 MAP1LC3B PACC1 OTX2 CCDC9B TRAF4 FKBPL PMCH DPAGT1 ENSG00000239941 PARD3B PHLDB1 IFT140 MTMR14 DDX5 RNU6-1069P ZFYVE1 POLDIP3
PXN NFX1 DRG1P2 ENSG00000232663 MEPCE IPO7 NEK8 MBD2 GADD45G STPG3 ALDH3A2 WDHD1 ENSG00000225302 LINC00467 LINC01152 VPS37B ENSG00000253691 EPCAM VIPAS39 SMIM22 WDR36 BBOX1 TRIAP1 C20orf96 EXTL2
ENSG00000261604 TNS4 ADNP MSRB3 AC090679.2 AHSA1 MFSD11 GBA1 CEP76 CFAP92 LEMD3 ZC3H15 C11orf71 ACAD8 TNRC18 GABRP ENSG00000261823 MUTYH TSKU PCDHGC4 RNF43 BOD1L1 ARL14EP SLC35D1 ENSG00000260219
FBXL9P RN7SKP122 MED9 AFF1 UQCC6 AC022706.1 STAU2-AS1 AC117386.2 UXS1 HCG18 SRSF2 GPA33 ENSG00000271275 CELF6 GDAP1 SH3BP4 ZBTB40 AL163953.1 TOP3A SEC62 MIR8089 ENSG00000236352 MIR1255B2 FBXL20 PRDM1
LOC101927609 TRMT13 SFT2D1 SGK3 AC011815.1 ENSG00000241146 ENSG00000259405 ZNF644 MIR762HG ENSG00000239881 PXMP2 CRAMP1 RGMB SNHG1 RAB1A CIROP STXBP5L AL356019.1 ENSG00000256950 ENSG00000258592 HEPH SNORD13 ENSG00000253923 MR1 ENSG00000279845
ENSG00000231702 NSG2 LINC02682 H2AC20 RIN3 UBQLN4 TTC7A ENSG00000237212 TRPC7-AS2 ANKRD26 UBR7 AC104640.1 ZNFX1 Z97198.1 LINC00323 AL807740.1 RNPEP FXYD7 AC090517.2 SLC7A7 TBC1D25 HYPK CYB5B EGOT SEPTIN7P13
LY6S-AS1 TYW1 ENSG00000264971 FBN2 USO1 ZNF394 TOMM20 SELENOH LINC00410 ZC3H10 EPB41L3 IRAK4 PDZPH1P ZSCAN25 AC093249.2 SRSF3 DDX25 DCAF6 IWS1 INTS3 PPIAP46 SCDAL DLEU2 LOC122455340 ARID3A
ENSG00000262001 MTCO1P9 CCDC90B MNT HSPA12A KMT2A TMEM100 DKK4 ZFAND2A WNK1 RNU7-88P LRP6 HSPH1 ANXA2 KCNJ10 GMFG RNU6-1242P CHUK ENSG00000186854 SLC25A12 MGST1 UGP2 SNUPN YOD1 SLMAP
ABLIM1 KIF9 YARS2 SAMD4B AP000864.1 ZSWIM5 ENSG00000248351 VPS37D SLC34A2 SNAPC3 TFPT CXCL17 NODAL CCN2 EGF ENSG00000263917 AL121761.1 LINC01179 ZNF785 ATP6V0D2 RANGRF UACA AC019209.1 TTC19 RXRG
NDRG2 ENSG00000232065 ENSG00000233547 FAM117A PIK3R2 ARHGAP18 RBBP4 SUPT7L PTMS FLVCR1 TPD52L2 AL008635.1 AC104350.1 ZNF286A SLC6A4 DYRK2 SP5 SMC3 ENSG00000272502 ZNF475 ST6GAL1 RNU6-171P PANK3 RPS6P10 RUVBL1-AS1
MTCO1P20 FMC1 EEF1A1 ZMYND8 ESR2 ENSG00000214439 ENSG00000260342 RFFL MIR3941 ENSG00000262660 MXI1 ENSG00000261147 LOHAN2 RGS5 ENSG00000268133 ZSWIM4 VDAC1 ESRG SLITRK4 PAFAH1B2P2 ENSG00000274310 FZD4 SIRT2 PTPRG AC087623.2
PITPNA NAPA AL358472.3 ENSG00000229723 MED15 RNU6-1 SACK1F MARK3 EPS15-AS1 Y_RNA AC020978.4 SH3RF2 TMEM200B MIR1249 RPL36 SPEF2 MIR3591 SHOC2 TPT1 ENSG00000265758 NTAN1 MACC1 SGMS2 ENSG00000272459 ACIN1
ENSG00000214369 MTNR1A CFAP61 PHOX2B SNHG29 CIC LINC03017 MT-ND1 MAT2A KLHL28 LOC124900414 PHF23 SASS6 VIRMA-DT MID1 IRF2-DT ENSG00000215483 PLCE1-AS2 AC009093.2 RAD52 BTG2-DT GAS5 SLU7 AC034102.7 SUSD3
FAM89A AC015802.4 BRWD1 COX7C EYA1 MLYCD AC009126.1 CEP120 STN1 ENSG00000260493 CD55 RAB38 LOC105372480 POMT1 EIF1B MMACHC MTMR4 SLC39A1 RPL17-C18orf32 WBP4 GRAMD2B FBXW11 CACFD1 NSMCE1 CDKN1B
AASDH YPEL5 CPT1A GMDS ATF5 LSM8 KIT STXBP2 ANXA4 RN7SL263P FBXO16 ALKBH5 RALGAPB PDLIM1 ENSG00000250398 KLHDC2 ENSG00000243491 CACNA1A AL591742.2 ENSG00000258746 ZNF337-AS1 IQCH-AS1 ENSG00000224078 ENSG00000177337 AC005580.1
SNORD48 ALPK2 ENSG00000197099 SF3A3 TRMT44 ARHGEF17 ATP6V1D SCG5-AS1 FARP1 CTSK AC135050.4 LACTB EFCAB14 LINC00862 SNHG11 HAPSTR1 CDC42SE1 IQGAP2 GYG1 AC079793.1 FBLN1 ZNF155 ENSG00000229582 AC008937.1 FRMD4B
UCHL5 FADS2 ENSG00000224666 CCDC33 AC010201.1 CFAP70 PARAIL MRPL42P6 IVNS1ABP PRSS51 RAB18 PRSS2 ODAD2 ITGAM KDM3A BAG1 ENSG00000226510 SCN4B POLR3H GTF3C4 RHOF FADS1 COL9A2 RNU6-960P ENSG00000272921
EVA1C AC114321.1 AC139530.1 ENSG00000213461 ENSG00000255027 RAB17 AK4 ENSG00000260971 SLC16A3 CREB3L4 LOC100420658 ACVR2B PRICKLE1 UBR3 ADGRL1-AS1 IQGAP3 RPL7AP60 MBOAT2 PAPOLA BCL2L14 GAS2L1 CCDC175 RASL10B MAPK6 FAM124A
RNVU1-14 CD226 HMGN2P26 KMT5C PPM1H STEEP1 MATCAP2 ACSL4 MIR4527 ADAMTS3 CCDC102B COL4A6 DNAAF4 LTA4H LINC02453 UBE2H ATIC ARHGEF15 AP006565.1 ENSG00000213036 CNIH4 CYB561A3 ST3GAL2 ENSG00000273345 GZMH
LOC124901355 ZNF277 PROSER2 ACP2 LOC105377438 ENSG00000265179 NUSAP1 LINC-PINT CHST15 PDE2A TLE2 RPL7P60 MTCO2P20 AL512598.1 AJUBA AZIN1 KIAA2012 CLDN4 OGA RPSAP11 SLC4A2 ZSWIM6 POT1 FLYWCH1-AS1 EFL1
LOC107985532 CWC25 ENSG00000235743 ZNF436 WDR74 ADAP2 CORO7 GALM MIR3189 NAGLU SNAP23 OLAH ENSG00000270798 LRFN4 FBXO30 ENSG00000256742 AHCY SWT1 RNF139-DT MYH7B ANKFY1 PLSCR4 SUCLA2-AS1 GNB5 ESF1
SNHG32 PTCD3 RNU6-1160P FASTKD1 TPRX1 MIA TRIM59-IFT80 CRYZL1 C1RL-AS1 ZSWIM8 ADGRG1 AJ009632.2 PPCDC RPS12 NUP62 RPL21P63 DOCK2 DDX11 AC007223.1 FZD4-DT RPS21P5 AC012501.2 ETV5 N4BP2L2 CHAF1A
GABBR1 SBDS CENPU LINC02140 LOC124900473 INTS10 TMEM72 LSM5 CFTR PNPLA3 ENSG00000237797 ALPK2-AS1 CDC42EP3 ENSG00000151067 ENSG00000196295 AC124276.1 ANAPC1 LINC01625 LINC02756 GDF3 SNHG19 SPIRE1 CA2 ENSG00000249686 PDCD10
NR2C2 AC104365.2 ANKRD11 ARMC1 LOC105371899 ENSG00000265451 UEVLD ARRDC3 AC099684.3 PRRC2C STEAP2 PPP1R37 POLG-DT IDE NHSL1 SLC17A5 ARHGAP26 RBM45 DGAT2 BTBD10 ZNF425 ASF1B SHBG ENSG00000227905 BRI3
TRAPPC3 TBL1X DCAF5 HHEX CUTC ENSG00000251450 LOC124900269 NELFE NEURL4 FAR1 CNOT9 CCDC169 RNF19A JRK LPAR1 PPP2R5B FTO THEM4 ENSG00000265061 FAM151A ENSG00000258704 ENSG00000280083 ENSG00000239828 MAPK1 CYB5D2
TMSB10 POLR3A VN1R18P AC135048.2 ZFP62 AL121790.2 NDUFA2 AC008686.1 SATB2 ZNF416 TCEAL8 NPRL2 H2BC21 ANP32B CARHSP1 ZNF580 SNORD118 SEMG1 NCKAP5L NEUROG1 ENSG00000248846 IRF5P1 RPS9 PPP1R15A ZNF516
ENSG00000230184 POLG2 PLD1 CDH23 DHX32 OSGIN2 RFPL2 DZANK1 SYT6 RPL18A BATF LPCAT4 AL049833.2 GRN LOC101928008 HPS6 CHD3 VTN ADTRP PPFIBP2 AAAS FDPS TLE4 LINC02987 MRPL12
MIDEAS MACROD2 IFT46 KCNIP2-AS1 ENSG00000256164 DDX59-AS1 KLHDC4 ENSG00000280139 TGIF1 LOC105372710 NDUFB9 ACBD5 DNAAF4-CCPG1 ENSG00000282978 USP34 MRPL15 MIR6815 ZNF423 SLC35A2 AC090844.2 AC005901.1 SNX1 CAMKMT SEPTIN7P2 NUP43
STAT3 PROZ CDCA7 RNU6-821P ENSG00000279005 LINC02873 TLN1 MARCHF10-AS1 GIN1 SDHAP2 CHM MN1 CENPT TLR6 PCNP CNOT10 PAWR ENSG00000236790 SETDB2 SFRP1 OSGIN1 ABCC5 AL355472.2 USP14 WBP2
FSHR ECT2
